GO0050700 card domain binding
Homo sapiens, miEAA, miRWalk GO mature

microRNAs (14):
hsa-miR-1-3p, hsa-miR-124-3p, hsa-miR-146b-5p, hsa-miR-155-5p, hsa-miR-16-5p, hsa-miR-186-5p, hsa-miR-192-5p, hsa-miR-215-5p, hsa-miR-26b-5p, hsa-miR-330-5p, hsa-miR-615-3p, hsa-miR-9-5p, hsa-miR-92a-3p, hsa-miR-98-5p
